Organism: Homo sapiens
Source: MSigDB 2026.2.Hs, GO biological process

Members (19):
GABRA5, NRP1, FBXO45, POU4F1, SULF2, ISL1, SULF1, SEMA3A, EDN1, GABRB2, EDNRA, VCAM1, ECE1, NTRK1, PRKCG, ITGA4, GABRB3, NPTX1, NPR2

Set: GOBP_INNERVATION
innervation
Exact source: GO:0060384
